GO term: apolipoprotein A-I receptor binding
Species: Macaca mulatta
Database: Gene Ontology annotations
Description: Binding to an apolipoprotein A-I receptor.
Identifier: GO:0034191
Parent terms: is a apolipoprotein receptor binding
Aspect: molecular function
Evidence codes: IBA biological aspect of ancestor; IEA electronic annotation

Genes annotated directly (4):
- ABCA12 (ATP binding cassette subfamily A member 12): enables, IBA; IEA
- APOA1 (apolipoprotein A1): enables, IEA
- CDC42 (cell division cycle 42): enables, IEA
- NR1H2 (nuclear receptor subfamily 1 group H member 2): enables, IEA
